Organism: Homo sapiens
Source: Harmonizome dataset GO Biological Process Annotations 2025
Set type: biological process
Association: gene-biological process associations from curated gene annotations
Measurement: association by literature curation

Genes (55):
ADAM18, ADAM2, ADAM20, ADAM21, ADAM29, ADAM30, ADAM32, AKR1C3, AREG, BASP1, BIK, CCDC182, CSDE1, CYP19A1, DNAAF11, FGF8, FGF9, FSHR, GATA1, GATA3, GATA4, GATA6, INHBA, IRX5, KIT,
KITLG, LHB, LHCGR, LRP2, MAMLD1, MEA1, MKKS, MSH2, NCOA4, NR0B1, NR2F2, NR5A1, NUP107, PRKACG, RBMY1B, SALL1, SIX4, SOX15, SOX8, SOX9, SRD5A2, TEX19, TFAP2C, TGFB2, UTF1,
WNT2B, WNT4, WNT5A, WT1, ZFP42

Gene list: gonad development
The process whose specific outcome is the progression of the gonad over time, from its formation to the mature structure. The gonad is an animal organ that produces gametes; in some species it also produces hormones. (Gene Ontology, GO_0008406)
Link: http://amigo.geneontology.org/amigo/term/GO:0008406
